Relations of Saccharomyces cerevisiae ADH1 in curated interaction databases, through Pathway Commons

ADH1 interacts with ADA2 (IntAct) [PMID 21734642]; ADH2 (BioGRID) [PMID 21036361]; ADH3 (IntAct/BioGRID) [PMID 16429126, 21036361]; ALG12 (IntAct) [PMID 16429126]; ART5 (IntAct) [PMID 16429126]; CDC21 (BioGRID) [PMID 25172955]; CDC6 (IntAct) [PMID 16429126]; CDC73 (BioGRID) [PMID 20732871]; COQ2 (IntAct) [PMID 16429126]; CTR9 (BioGRID) [PMID 20732871]; CYC1 (IntAct) [PMID 16284124]; DEF1 (IntAct) [PMID 16429126]; DET1 (IntAct) [PMID 16429126]; DSN1 (BioGRID) [PMID 21107429]; ECM1 (IntAct/BioGRID) [PMID 11805826, 16429126, 21036361]; ENO1 (IntAct) [PMID 16284124]; ENO2 (IntAct) [PMID 16284124]; FAR1 (IntAct) [PMID 16429126]; FPR1 (IntAct) [PMID 16284124]; FTH1 (IntAct/BioGRID) [PMID 11805826, 16429126, 21036361]; GCN1 (IntAct) [PMID 16429126]; GLE1 (BioGRID) [PMID 18046405]; GPN2 (IntAct) [PMID 16429126]; GPT2 (IntAct) [PMID 16429126]; HMG1 (IntAct) [PMID 16429126].
ADH1 interacts with HMG2 (IntAct) [PMID 16429126]; ICE2 (IntAct) [PMID 16429126]; INO80 (IntAct) [PMID 16429126]; LEO1 (BioGRID) [PMID 20732871]; LEU1 (IntAct/BioGRID) [PMID 11805826, 16284124, 16429126, 21036361]; LSM4 (IntAct) [PMID 16429126]; MCM2 (BioGRID) [PMID 25172955]; MCM3 (BioGRID) [PMID 25172955]; MCM6 (BioGRID) [PMID 25172955]; MCM7 (BioGRID) [PMID 25172955]; MED7 (IntAct/BioGRID) [PMID 11805826, 16429126, 21036361]; MKS1 (IntAct) [PMID 16429126]; NAB2 (BioGRID) [PMID 19840948]; NDC1 (IntAct) [PMID 16429126]; NOB1 (IntAct/BioGRID) [PMID 11805826, 16429126]; NOP9 (IntAct) [PMID 14690591]; NUP188 (IntAct) [PMID 16429126]; OLA1 (IntAct) [PMID 16284124]; PAB1 (IntAct) [PMID 16284124]; PAF1 (BioGRID) [PMID 20732871]; PGK1 (IntAct) [PMID 16284124]; PRC1 (IntAct/BioGRID) [PMID 16429126]; RGP1 (IntAct) [PMID 16429126]; RPF2 (IntAct/BioGRID) [PMID 21926967]; RPL13A (IntAct) [PMID 16284124].
ADH1 interacts with RPL5 (IntAct) [PMID 16284124, 16429126]; RPN1 (IntAct/BioGRID) [PMID 16284124, 18757749]; RPN2 (IntAct) [PMID 16284124]; RPS2 (IntAct) [PMID 16284124]; RPS27A (IntAct) [PMID 16284124]; RTF1 (BioGRID) [PMID 20732871]; RTN1 (IntAct) [PMID 16429126]; SEC13 (BioGRID) [PMID 18046405]; SEM1 (IntAct) [PMID 16284124]; SGF29 (IntAct/BioGRID) [PMID 21734642]; SNX3 (IntAct/BioGRID) [PMID 15263065, 21036361]; SSA1 (IntAct) [PMID 16284124, 23217712]; SSA2 (IntAct) [PMID 16284124]; SYS1 (IntAct) [PMID 16429126]; TAF12 (IntAct/BioGRID) [PMID 21734642]; TAF4 (IntAct) [PMID 16429126]; TAF5 (IntAct/BioGRID) [PMID 21734642]; TAF6 (IntAct/BioGRID) [PMID 21734642]; TAL1 (IntAct) [PMID 16284124]; TIF1 (IntAct) [PMID 16284124]; TOM1 (BioGRID) [PMID 27552055]; UBP1 (IntAct) [PMID 16429126]; USE1 (IntAct/BioGRID) [PMID 16429126]; YKT6 (IntAct) [PMID 16429126].